Cell type: Type a intercalated cells of collecting duct, Kidney
Species: Mus musculus
Database: singleCellBase
Papers: Cell profiling of mouse acute kidney injury reveals conserved cellular responses to injury
Tissue: Kidney

Markers, PMID 32571916 (1):
Kit
